Transcription factor: Khdrbs1 (KH domain containing, RNA binding, signal transduction associated 1)
Species: Mus musculus
Database: TFLink, small-scale evidence

Targets (1):
- Ece1 (endothelin converting enzyme 1): inferred by curator [TRRUST]; PMID 19752322, 29087512
